GeneRIF Biological Term Annotations
Organism: Homo sapiens
Source: Harmonizome
Statements describing functions of genes distilled from biomedical publications

KCNJ2, MIR26A1, MIR26B (mir26)
KIT, SNAI2, SPRED1 (piebaldism; OMIM mapping confirmed by DO. [SN]. (Human Disease Ontology, DOID_3263))
ASPRV1, LPAR6 (texture)
FIBCD1, GNE (mannac)
CDKN1A, ESR1 (p21s)
HSP90AA1, HSP90AB1 (tah1)
ISCU, NFS1 (desulfurase)
ITGAV, MPO (showt)
LRP5, NQO2, TP53 (p0029)
RACK1, HIF1A, SAT1, SAT2 (ssat2)
OTUB1, RNF8, UBE2N, UBE2V1, UBE2V2 (mms2)
STX11, STXBP1, STXBP2, STXBP3 (munc182)
P2RX1, P2RX2, P2RX3, P2RX4 (p2x14)
BAX, BCL2, BCL2L12, TIMP2 (shi1)
ACACA, MID1IP1 (mig12)
CDC25B, CDC25C, SRRT (arsenate)
HTT, MECP2, PPARG, TERT (neuroblast; Any embryonic cell which develops into a nerve cell or neuron; an immature nerve cell. (BRENDA Tissue and Enzyme Source Ontology, BTO_0000930))
CACNB4, PGR (vertigo; An abnormal sensation of spinning while the body is actually stationary. (Human Phenotype Ontology, HP_0002321))
APOE, BCL2, DACH1, PTGS2 (npi)
CNR1, CSF3 (toddlers)
MIR125A, TP53 (mirna125a)
KCNMA1, NRDC (mk44)
COASY, NMNAT1, NMNAT2 (adenylyltransferase)
RGS9, RGS9BP (bradyopsia)
JAK2, SEC31A (sec31ajak2)
ANK2, CYP2D6, KCNE1, KCNH2, KCNQ1, SCN5A (pointes)
MICA, MICB (mica008)
DCN, VCAN (mamcs)
DRD2, DRD3 (pramipexole; A member of the class of benzothiazoles that is 4,5,6,7-tetrahydro-1,3-benzothiazole in which the hydrogens at the 2 and 6-pro-S-positions are substituted by amino and propylamino groups, respectively. (Chemical Entities of Biological Interest Ontology, CHEBI_8356))
MAPK8, MAPT, ROCK1, TAOK1, TAOK2 (psk2)
